Organism: Homo sapiens
Source: Harmonizome dataset DisGeNET Gene-Phenotype Associations
Set type: phenotype
Association: gene-phenotype associations curated from genetic association studies
Measurement: genetic association by data aggregation from genome-wide association and other genetic association studies

Genes (9):
CFH, IL4, COMT, APOE, ARC, NFKB1, ARHGEF7, CD40, ASCC1

Gene list: Prodrome
Link: https://www.disgenet.org/browser/0/1/0/C0240805
